# MP_ABNORMAL_EMBRYONIC_AUTOPOD_PLATE_MORPHOLOGY

Organism: Mus musculus
Source: MSigDB 2026.2.Mm, Mammalian Phenotype Ontology

any structural anomaly of transient developing limb structure that forms by expansion of the distal end of the limb paddle and will give rise to the pedal appendages (e.g. hand, foot, paw)

Members (7):
Cox5b, Gli3, Hoxa13, Jag2, Sfn, Tbx3, Tsc1

Exact source: MP:0004576
